Decreased O-mannosyl glycans on alpha-dystroglycan
Homo sapiens, Human Phenotype Ontology gene annotations

Hypoglycosylation of alpha-dystroglycan with O-mannosyl glycans. Alpha-dystroglycan is a functional target of O-mannosyl glycosylation and functional glycosylation of alpha-DG is essential in its interaction with the extracellular matrix.

Identifier: HP:0410362
Synonyms: Reduced O-mannosyl glycans on alpha-dystroglycan
Parent terms: is a Abnormal protein O-linked glycosylation

Genes with this phenotype in their diseases (1):
- DPM2 (dolichyl-phosphate mannosyltransferase subunit 2, regulatory): congenital muscular dystrophy with intellectual disability and severe epilepsy (OMIM:615042)
